# troponin C binding

Organism: Homo sapiens
Source: Gene Ontology annotations
Aspect: molecular function
Evidence codes: IBA biological aspect of ancestor; IEA electronic annotation; IPI physical interaction

Binding to troponin C, the calcium-binding subunit of the troponin complex.

Genes annotated directly (5):
- TNNI1 (troponin I1, slow skeletal type): enables, IBA
- TNNI2 (troponin I2, fast skeletal type): enables, IBA
- TNNI3 (troponin I3, cardiac type): enables, IPI with TNNC1 PMID:11735257; IPI with TNNC1 PMID:15542288; IPI with TNNC1 PMID:7957210; IBA
- TNNT2 (troponin T2, cardiac type): enables, IPI with TNNC1 PMID:15542288; IPI with TNNC1 PMID:8205619; IBA; IEA
- TNNT3 (troponin T3, fast skeletal type): enables, IPI with UniProtKB:P02586 PMID:8987992; IPI with UniProtKB:P02586 PMID:9724539; IBA; IEA

Identifier: GO:0030172
Parent terms: is a cytoskeletal protein binding
